Disease: Usher syndrome type 2D
Species: Xenopus tropicalis
Database: Alliance of Genome Resources disease annotations
Description: An Usher syndrome type 2 that has material basis in by homozygous or compound heterozygous mutation in the WHRN gene on chromosome 9q32.
Identifier: DOID:0110840
Synonyms: USH2D; Usher syndrome, type IID; WHRN-RELATED DISORDERS
Parent terms: is a Usher syndrome type 2
Evidence codes: IEA electronic annotation

Associated genes (1):
- whrn (whirlin): implicated via orthology, IEA based on WHRN (Hsa), Whrn (Mmu)
